Organism: Mus musculus
Source: Gene Ontology annotations
Aspect: biological process
Evidence codes: IBA biological aspect of ancestor; IGI genetic interaction

Genes annotated directly (2):
- Agbl4 (ATP/GTP binding protein-like 4): acts upstream of or within, IGI with Agbl4 (occurs in hippocampal neuron) PMID:30420556
- Agtpbp1 (ATP/GTP binding protein 1): acts upstream of or within, IGI with Agbl4 (occurs in hippocampal neuron) PMID:30420556

Genes annotated directly: involved in, IBA (4):
- Kif5a (kinesin family member 5A)
- Kif5b (kinesin family member 5B)
- Kif5c (kinesin family member 5C)
- Kifc2 (kinesin family member C2)

GO term: anterograde axonal transport of mitochondrion
The directed movement of mitochondria along microtubules in axons away from the cell body and towards the presynapse.
Identifier: GO:0098957
Synonyms: anterograde axon transport of mitochondria
Parent terms: is a anterograde axonal transport; is a axonal transport of mitochondrion
